# cell differentiation

Organism: Xenopus tropicalis
Source: Gene Ontology annotations
Aspect: biological process
Further genes annotated only to more specific terms: 901
Evidence codes: IBA biological aspect of ancestor; IEA electronic annotation

The cellular developmental process in which a relatively unspecialized cell, e.g. embryonic or regenerative cell, acquires specialized structural and/or functional features that characterize a specific cell. Differentiation includes the processes involved in commitment of a cell to a specific fate and its subsequent development to the mature state.

Genes annotated directly (3):
- etv6 (ETS variant transcription factor 6): acts upstream of or within, IEA | involved in, IBA
- mef2c (MADS box transcription enhancer factor 2, polypeptide C (myocyte enhancer factor 2C)): acts upstream of or within, IEA | involved in, IBA
- zfpm2 (zinc finger protein, FOG family member 2): acts upstream of or within, IEA | involved in, IBA

Genes annotated directly: acts upstream of or within, IEA (36):
adgrb3, afdn, cchcr1, cd63, cd9, cdhr2, csf1r, dchs2, dll4, fgfr1, fgfr2, hopx, hspg2, ifrd1, il6, insm1, insm2, jag2, kit, lef1, notch1, notch2, notch3, notch4, otud5,
pax6l, ppdpf, ppdpfl, ptk2, racgap1, sall3, smurf1, tdrd5, wnt7a, wnt7b, wnt7c

Genes annotated directly: involved in, IBA (164):
acvr1, acvrl1, barhl1, blk, bmpr1a, bmpr1b, cav1, cav2, cav3, cav3.2, cdx1, cdx2, cdx4, chrdl1, chrdl2, ddx3x, ddx4, dlx1, dlx2, dlx5, ehf, elf1, elf3, elf5, elf5l,
elk1, elk3, elk4, erf, erfl, erg, ets1, ets2, etv1, etv2, etv3, etv3l, etv4, eya1, eya2, eya3, eya4, fev, fgr, fli1, fli1b, foxa1, foxa2, foxa4, foxb1,
foxb2, foxc1, foxd1, foxd2, foxd3, foxd4l1, foxd4l1.2, foxe1, foxe3, foxi1, foxi2, foxi3, foxi3.2, foxl1, foxl2, foxl3, foxq1, frk, fst, fstl1, fstl3, fstl5, fyn, gabpa, gsk3a,
gsk3b, hck, hhex, hnf4a, hnf4b, hnf4g, ilk, jak1, jak3, LOC100485697, LOC100486059, LOC100491469, LOC101733045, LOC116409531, mef2a, mef2d, mxra8, nhs, nhsl2, nhsl3, nkx1-1, nkx1-2, nkx2-1, nkx2-2, nkx2-3,
nkx2-4, nkx2-5, nkx2-6, nkx2-8, nkx3-1, nkx3-2, nkx3-3, nkx6-1, nkx6-2, nkx6-3, nr1d1, nr1d2, nr1h2, nr1h4, nr1h5, nr1i2, nr1i3, nr2c1, nr2c2, nr2e1, nr2f1, nr2f2, nr2f5, nr2f6, nrg1,
ppara, ppard, pparg, prrc2a, prrc2b, ptk6, ptpn6, rb1, rbl1, rbl2, rictor, rxra, rxrb, rxrg, smad1, smad10, smad2, smad3, smad4, smad6, smad6.2, smad7, smad9, sox17b, sox7,
spdef, spi1, spib, spic, src, tgfb1, thra, thrb, tyk2, vdr, ventx1, ventx1.2, XB5932841, yes1

Identifier: GO:0030154
Parent terms: is a cellular developmental process
Child terms with annotated genes: vasculogenesis (8); osteoblast differentiation (13); chondrocyte differentiation (13); hematopoietic progenitor cell differentiation (11); leukocyte differentiation (27); oocyte differentiation (12); glial cell differentiation (15); neuroblast differentiation (2); cell differentiation in spinal cord (9); cell differentiation in hindbrain (1); hypothalamus cell differentiation (1); neurogenesis (534); myeloid cell differentiation (43); neuron differentiation (463); epithelial cell differentiation (99); cardiocyte differentiation (14); skeletal muscle cell differentiation (6); endodermal cell differentiation (5); muscle cell differentiation (64); cell fate commitment (80); fat cell differentiation (5); myoblast differentiation (1); mesodermal cell differentiation (1); cell development (603); spermatid differentiation (29); mesenchymal cell differentiation (52); stem cell differentiation (48); pigment cell differentiation (6); transdifferentiation (1); cell differentiation involved in kidney development (5); renal filtration cell differentiation (2)
